abnormal heart atrium morphology
Mus musculus (genes given as human orthologs), Harmonizome dataset MPO Gene-Phenotype Associations

any structural anomaly of one or both of the two upper chambers of the heart, to which the blood returns from the circulation (Mammalian Phenotype Ontology, MP_0003105)

Link: http://www.informatics.jax.org/searches/Phat.cgi?id=MP:0003105
Set type: phenotype
Association: gene-phenotype associations from phenotyping studies of knockout mice
Measurement: association by various assays depending on phenotype

Genes (150):
TH, HIF3A, MYH10, ATP2A2, NRP1, KLF3, MYOZ2, SRSF10, HTR2B, IRX4, DHRS3, TCF21, MYBPC3, PDGFRB, CEP290, MEF2C, FGF19, FAT4, ABL1, LEFTY1, FGFR2, HEG1, TIE1, ACKR3, PTPN11,
VCAN, FKBP1A, TLL1, GRK2, NTRK3, ZMIZ1, RXRA, MYH6, GDF1, NTF3, FGF9, CPLANE1, IFT74, NOS3, PDS5B, TBX5, SHOX2, SEMA3A, GJA1, LTBP1, IFT88, CRKL, JUP, CC2D2A, CREBBP,
FLNA, DLC1, NIPBL, RAF1, CCDC39, DAND5, DNAAF4, FGFR1, SIRT1, MGRN1, EGLN1, FBN1, XIAP, GATA4, GATA5, IFT172, PKP2, ANKS6, PARD3, FIG4, RYR1, CHD2, CNTRL, FGF10, DNAH11,
ACE, KAT6A, PKD1, ADAM19, NODAL, BMP4, VAC14, ZFPM2, SHH, GJA5, DLL4, IFT27, TBC1D32, JARID2, KIDINS220, TBX3, SPEG, PCSK5, MRTFA, PITX2, HEXIM1, ISL1, DCHS1, CITED2, PLAGL1,
PLXND1, INVS, CYP51A1, DNAH5, PKD2, BAZ1B, FREM2, KIFAP3, LY6E, MAP3K3, MEGF8, SOS1, TBX20, CCN1, TTN, SLC8A1, POPDC1, FGF16, LMNA, EP300, MYL7, DYNC2H1, ACVR2B, FBLN1, NSD2,
PIKFYVE, OSR1, HDAC7, DRC1, POPDC2, EPHA3, IGHMBP2, HAS2, HEY2, SCN8A, CFC1, SEMA3D, HRAS, LEFTY2, GYS1, PCSK6, HSD17B7, NKX2-5, MYO18B, LATS2, ATE1, TGFB2, CASQ2, PDS5A, ZIC3
